# SOX17 (SRY-box transcription factor 17)

Organism: Homo sapiens
Source: ChEA3 tissue library, osteoblast
Content: genes co-expressed with the factor in samples of this tissue

Co-expressed genes (300):
IL36B, AC063979.1, ALG1L14P, APOOP4, ARF4P4, ASH2LP1, B4GALNT2P1, BNIP3P23, CCNHP1, CFTRP1, CTD-2049O17.1, MRPS35P2, MTCYBP11, NDUFS5P2, OR13C5, OR2L6P, OR2V1, OR5H7P, RBM48P1, RP11-210L7.1, RP11-265D20.1, RP11-325O24.1, RP11-342A23.1, RP11-440D17.2, RP11-585K6.2,
RP11-856M7.7, CFL1P7, CTD-2309H9.4, GSTA11P, QTRT1P1, RP11-790I12.4, TRBV24OR9-2, DCDC2C, AC018512.1, IL36RN, OOSP1, CLEC19A, C3orf85, TFEC, CUBNP2, SPRR2A, TRBV30, MORC1, RP13-977E11.1, MEMO1P4, FBXL16, SPANXN3, PGAM1P1, GUCA1C, HTR2C,
PNLIPRP3, CNOT4P1, RP11-419M24.4, AC009518.3, OR9I2P, RP11-383B24.3, RP11-84O12.3, RAP1GAP, OOSP2, HSPD1P14, CYLC1, MTATP6P31, OR4C15, RP11-131O15.2, VDAC1P10, KCNA3, RP11-407A16.1, MTND4P5, RP11-299H22.3, MTHFD2P3, IL36A, RP1-253B10.1, CYP11B2, RP11-747H12.1, SERPINA9,
SLC45A2, KCTD4, ODAPH, CEACAMP7, TRIM51HP, RP11-261B23.1, DIRC1, CXCL9, SMCO3, MTCO3P24, ADAMDEC1, RP11-529A4.4, AKR1C5P, VIPR1, CTD-2320J21.1, LRRN3, CEACAMP10, HCN4, AC010731.4, IMMP1LP2, AC009237.17, AC009238.7, THEM7P, SUPT20HL2, RPL17P12,
KIF1A, TM4SF19, RP11-93L14.1, RP11-521D12.4, SOD1P3, KRTAP2-4, EEF1A1P31, RP11-241F15.9, NAP1L2, OR4A16, ENTHD1, NR3C2, SOD1P2, RP11-151H2.1, SERPINB2, MUC7, RP11-109G23.1, SERPINA12, AC073387.2, ANKRD34B, FRG2MP, CDHR1, FTH1P6, SIGLEC18P, SIGLEC6,
EPHX4, DDX39BP2, HAO1, AC073135.7, SEPTIN14P13, SEPTIN14P3, SEPT14P9, RXFP3, IL1RAPL1, DBX1, CTD-2028E8.1, GRIA4, AC023347.2, RP11-178H8.3, RALA, SLCO2B1, OR13G1, ZPR1P1, CYB561A3, ATP8A2, HMGB3P8, SCIN, RSL24D1P9, CCRL2, HSF2BP,
LRTM1, CDH19, SIGLEC9, P2RY10, RP11-126O22.5, RP3-455H14.1, LCP1, NXNP1, GPR27, MINAR2, FOLR3, SCG2, ELAVL3, CEACAMP11, SLC25A3P1, PCLO, ADAMTS18, HMGN1P14, MTHFD2P1, GIPC2, OPRK1, PCDHA13, PPM1N, HS3ST2, PPP2R2C,
RPS3AP46, MOSPD1, AC008686.1, ADGRB1, RP11-93O17.2, SLC17A6, GCM1, ABC7-42418200C9.1, CD36, H3C4, KCTD8, PNPLA3, COL6A6, PTPRR, CHST5, STOX2, EHF, MSI1, FFAR2, NIFKP4, MPZL3, FGF8, CDH10, KLF2P3, DNAH5,
FOXB1, GRM3, RP11-350G24.2, ATP6V0A4, DPP6, NPM1P49, NANOGP7, CAMK2B, GNAT3, RGS3, ZNF175, RRAGD, RP11-59E19.3, PPFIA3, PGAM1P4, RP11-43P5.1, AC139712.2, ITGA2, VAX1, HDAC9, SLC11A2, SYT3, NRK, RPS4XP2, LONRF3,
SCUBE1, CH507-42P11.2, PRNP, ADCY5, RFLNA, EFR3B, RPS6P21, EPGN, RP11-113I24.1, P2RY1, CXADR, NOVA1, FAM174B, NETO1, LACTB, VSTM2B, SNX18P3, HNF1B, AC004386.4, KLHL1, SLC25A48, AF146191.1, TRAV29DV5, TREML4, CD24P4,
ATP6V0E1, PTPRB, ANKS1B, ATP6V1H, SLC6A12, AC097463.1, KLLN, KCNA2, RP13-395E19.2, RP11-15P13.1, TTC29, DTX1, RP11-72M10.4, AC063976.2, UBTFL6, AC003958.1, KRT41P, SNX10, DUSP26, GPRC5C, DUSP3, GRM5, RP11-564P9.1, CCDC92B, IFNK,
AC009237.8, OR8B5P, PNMA6A, AC083855.5, RP1-136J15.1, ABCB10P4, GABRA5, GRM8, LIMK2, CYLD, RPGRIP1, CTD-2285G11.1, GNPTAB, AK4P1, PIGV, TBR1, SNCA, CENPVL1, RP11-141O19.1, DPYS, NALF2, HGD, GPR35, ADAM21, AC073055.2
